# glucose catabolic process

Organism: Pseudomonas aeruginosa PAO1
Source: Gene Ontology annotations
Aspect: biological process
Evidence codes: IEA electronic annotation

The chemical reactions and pathways resulting in the breakdown of glucose, the aldohexose gluco-hexose.

Genes annotated directly (1):
- pgm (2,3-bisphosphoglycerate-independent phosphoglycerate mutase): involved in, IEA

Identifier: GO:0006007
Synonyms: glucose breakdown; glucose catabolism; glucose degradation
Parent terms: is a glucose metabolic process; is a hexose catabolic process
